Gene set: gastrointestinal system disease
Species: Homo sapiens
Database: Harmonizome dataset DISEASES Curated Gene-Disease Association Evidence Scores
Description: A disease of anatomical entity that is located_in the gastrointestinal tract. (Human Disease Ontology, DOID_77)
Set type: disease
Association: gene-disease associations by integrating evidence from manual literature curation
Measurement: association by literature curation

Genes (44):
GDNF, ENAM, IL23R, CYP7B1, ABCB4, EDNRB, SACK1H, HSD3B7, ODAPH, DSPP, AMACR, NRG1, PCM1, FAM20A, CCDC6, STIM1, KIFBP, ATP7B, STK11, ATP8B1, ZEB2, KLK4, NOD2, PRNP, DLX3,
IRGM, ATG16L1, CNNM4, SOX10, L1CAM, ABCB11, JAG1, SLC25A13, AMELX, ROGDI, EDN3, RET, MMP20, NOTCH2, ECE1, SLC24A4, NRTN, AKR1D1, FLNA
